Gene list: Persistent atrial fibrillation
Species: Homo sapiens
Database: Enrichr library DisGeNET
Set type: genes associated with a disease
Resource: https://www.disgenet.org

Genes (29):
ACE, ZFHX3, KCND3, PPFIA4, DES, CAV1, NOS3, VWF, CAV2, KCNA5, NKX2-5, NEBL, PRRX1, SOX5, EDN1, SYNE2, KCNE2, NPPB, HAND2, HCN4, AOPEP, SH3PXD2A, SCN5A, HTR4, KCNN3,
WNT8A, CYP2C19, SCN10A, SELE
